Organism: Homo sapiens
Source: Enrichr library lncHUB lncRNA Co-Expression
Set type: genes whose expression correlates most with the named gene across public RNA-seq samples
Resource: https://amp.pharm.mssm.edu/lnchub/

Genes (100):
CDR1 SPATA31G1 ARID1B HAPSTR1 PLEKHA3 TMPPE ZNF81 RC3H1 TAS2R19 PRSS48 PUS7L CCDC7 SPDYE2B SPDYE1 KMT2C TAS2R3 UBN2 LCOR HELZ TAS2R46 NUFIP2 TAS2R30 VPS13C USP45 SUGT1
TAS2R13 BRWD3 PHC3 POU5F2 NEBL ZNF782 SPDYE2 TYW5 CLDN20 BTBD18 NOTCH2NLA SLC60A2 SLC9C1 ANKRD61 ZMYM2 ETDC INO80D ZNF124 ARL13A ZNF518A GPR82 MYSM1 ZNF460 INTS6 GPR52
PBOV1 GLIPR1L1 ADAM20 GPR18 NHLRC2 RASA2 VPS13B C11orf65 OR2D3 GCNT7 ATAD2B ZNF484 TRIM13 USF3 FRYL MBD5 TAS2R50 ZNF891 NFAT5 TAS2R4 BAZ2B CD200R1L ANKRD36 ANKRD36B SMG1
N4BP2L2 BIRC6 OCLM DGKH HYCC2 PROX2 ZNF852 XRN1 ZNF207 TNRC6B ANKAR VPS13A EBLN2 AGO3 ZNF451 MAK SHPRH TAS2R31 SPDYE16 GDAP2 SPDYE5 BRWD1 KCNRG MAP3K2 FSIP2

Gene set: USP12-AS1
